FHL1 (Homo sapiens): relations recorded in curated interaction databases

FHL1 interacts with ACE2 (BioGRID) [PMID 36057605]; AGRN (BioGRID) [PMID 29872149]; AJUBA (BioGRID) [PMID 33961781]; AKAP12 (IntAct/BioGRID) [PMID 21900206, 23414517, 35271311]; AKT1 (BioGRID) [PMID 22094188]; APP (IntAct) [PMID 31413325, 35914814]; BAP1 (BioGRID) [PMID 35446349]; BCLAF1 (BioGRID) [PMID 29434030]; BICD1 (BioGRID) [PMID 28718761]; BICD2 (BioGRID) [PMID 28718761]; BIN1 (IntAct) [PMID 31413325]; BIRC3 (BioGRID) [PMID 30948266]; CBX4 (BIND/HPRD) [PMID 15710417]; CDC25A (BioGRID) [PMID 28094252]; CDC25B (BioGRID) [PMID 28094252]; CDC25C (BioGRID) [PMID 28094252]; CFTR (IntAct/BioGRID) [PMID 26618866, 36012204]; CHEK2 (BioGRID) [PMID 28094252]; CLMN (IntAct/BioGRID) [PMID 23414517]; CMBL (BioGRID) [PMID 35831314]; CREBBP (BioGRID) [PMID 22219185]; CSNK1D (BioGRID) [PMID 19139564]; CSRP3 (IntAct/BioGRID) [PMID 23414517]; CUL3 (BioGRID) [PMID 35563538]; DBN1 (IntAct/BioGRID) [PMID 21900206].
FHL1 interacts with DDRGK1 (BioGRID) [PMID 32807901]; DEAF1 (IntAct/BioGRID) [PMID 21900206]; DOCK9 (IntAct/BioGRID) [PMID 23414517]; EED (IntAct/BioGRID) [PMID 21900206]; EGFR (IntAct/BioGRID) [PMID 35384245]; ENO1 (IntAct/BioGRID) [PMID 23414517]; EP300 (BioGRID) [PMID 22219185, 33742100]; EPB41 (IntAct) [PMID 17353931]; ERP44 (BioGRID) [PMID 24981860]; ESR1 (IntAct/BioGRID) [PMID 19401155, 22094188]; EWSR1 (BioGRID) [PMID 24999758]; FERMT2 (BioGRID) [PMID 29434030]; FHL2 (BioGRID/HPRD) [PMID 12432079]; G3BP1 (BioGRID) [PMID 26777405]; GNB1 (BioGRID) [PMID 27765816]; HES1 (IntAct/BioGRID) [PMID 21900206]; HIF1A (BioGRID) [PMID 23086815]; HIVEP3 (BioGRID/HPRD) [PMID 14999091]; HLA-B (IntAct) [PMID 17353931]; HSF1 (BioGRID) [PMID 36339263]; HSPA1A (BioGRID) [PMID 32687490]; HSPA1B (BioGRID) [PMID 32687490]; HSPA7 (BioGRID) [PMID 32687490]; HSPA8 (BioGRID) [PMID 32687490]; IGFBP5 (IntAct/BioGRID) [PMID 23414517].
FHL1 interacts with IKBKE (IntAct) [PMID 17353931]; JUN (IntAct) [PMID 25609649]; KBTBD4 (BioGRID) [PMID 33417871]; KCNA5 (BioGRID) [PMID 18281375, 22053194]; KDM4C (IntAct/BioGRID) [PMID 24981860]; LACTB2 (BioGRID) [PMID 35831314]; LAMA4 (IntAct/BioGRID) [PMID 23414517]; LATS1 (BioGRID) [PMID 33961781]; LGALS9 (BioGRID) [PMID 31995728]; LMNA (BioGRID) [PMID 22412018]; MACF1 (IntAct/BioGRID) [PMID 23414517]; MAPK14 (IntAct/BioGRID) [PMID 32707033]; MAPT (IntAct) [PMID 32812023, 35063084]; MCC (IntAct) [PMID 17353931]; MCM5 (BioGRID) [PMID 24981860]; MDC1 (IntAct/BioGRID) [PMID 29656893]; MYBPC1 (IntAct/BioGRID/HPRD) [PMID 16407297, 23414517]; MYCN (BioGRID) [PMID 35013218]; MYDGF (BioGRID) [PMID 35831314]; MYLK2 (IntAct/BioGRID) [PMID 32707033]; NEK7 (IntAct/BioGRID) [PMID 32707033]; NFIL3 (IntAct/BioGRID) [PMID 23414517]; NRIP1 (IntAct/BioGRID) [PMID 19401155]; PAX7 (IntAct/BioGRID) [PMID 23414517]; PDE4DIP (IntAct/BioGRID) [PMID 21900206].
FHL1 interacts with PDLIM3 (IntAct/BioGRID) [PMID 23414517]; PDLIM7 (BioGRID) [PMID 33961781]; PLEKHA4 (BioGRID) [PMID 31091453]; PLEKHG2 (BioGRID) [PMID 27765816, 28489964]; PPIL1 (BioGRID) [PMID 35831314]; PPP2CB (IntAct) [PMID 20969868]; PRKAB1 (IntAct) [PMID 17353931]; PRKN (BioGRID) [PMID 35256949]; PRNP (IntAct/BioGRID) [PMID 18482256, 28671123]; RAB11A (BioGRID) [PMID 37232246]; RBPJ (BIND/IntAct/BioGRID/HPRD) [PMID 9418910, 14999091, 15710417, 24952875, 25609649, 36129980]; REST (BioGRID) [PMID 27976729]; RICTOR (BioGRID) [PMID 35973513]; RING1 (BIND/BioGRID/HPRD) [PMID 12545215, 14999091, 15367343, 15710417]; SF3A1 (BioGRID) [PMID 24981860]; SF3A3 (BioGRID) [PMID 24981860]; SFN (BioGRID) [PMID 28094252]; SLURP1 (BioGRID) [PMID 33961781]; SMAD2 (BioGRID) [PMID 19139564]; SMAD3 (BioGRID) [PMID 19139564]; SMAD4 (BioGRID) [PMID 19139564]; SMURF1 (BioGRID) [PMID 23184937]; SNAP25 (IntAct) [PMID 30610939]; SNCA (BioGRID) [PMID 36634849]; SOD2 (BioGRID) [PMID 35831314].
FHL1 interacts with SP1 (BioGRID) [PMID 22266860, 33053208]; SRC (BioGRID) [PMID 29434030]; SRF (BIND/BioGRID/HPRD) [PMID 15610731]; SRPK1 (IntAct/BioGRID) [PMID 23602568]; STAU1 (BioGRID) [PMID 36232890]; TANK (IntAct) [PMID 30561431]; TRIM21 (BioGRID) [PMID 24981860]; TRIM67 (BioGRID) [PMID 36215168]; TTN (IntAct/BioGRID) [PMID 22778266, 23414517]; TXNIP (IntAct/BioGRID) [PMID 21900206]; U2AF2 (BioGRID) [PMID 24981860]; UBC (BioGRID) [PMID 16196087]; UPP1 (BioGRID) [PMID 33961781]; USP15 (BioGRID) [PMID 21219870]; XRCC6 (BioGRID) [PMID 30585729]; YWHAE (BioGRID) [PMID 28094252]; ZBTB40 (IntAct/BioGRID) [PMID 23414517]; ZIC3 (IntAct/BioGRID) [PMID 35140242]; ZNF16 (IntAct) [PMID 21874239]; ZNF444 (BioGRID) [PMID 33961781]; ZNF71 (BioGRID) [PMID 33961781]; ZNF784 (BioGRID) [PMID 33961781].
FHL1 is in a complex with RBPJ (CORUM) [PMID 14999091]; RING1 (CORUM) [PMID 14999091].